Organism: Homo sapiens
Source: Harmonizome
Gene-phenotype associations sourced from curated repositories, GWAS catalogues, animal models and the scientific literature

Penile Warts: KRT10, TP53
Acute Dyspnea: ADM, AVP, COL18A1, FGF23
Metacarpal Osteolysis: MAFB, MMP2
Subendocardial Ischemia: DLD, ITGB2, LAD1, TET1
Spherocytosis: ANK1, EPB42, SLC4A1, SPTA1, SPTB
  The presence of erythrocytes that are sphere-shaped. (Human Phenotype Ontology, HP_0004444)
Hypersomnolence: ABAT, CARTPT, CLOCK, HCRT, NDUFS7, PSG5
  disease cluster belonging to disease group other (Genetic Association Database)
Bicarbonaturia: ALDOB, OCRL
  Abnormally increased concentration of hydrogencarbonate in the urine. (Human Phenotype Ontology, HP_0003646)
Neutral Hyperaminoaciduria: SLC6A19
Holoprosencephaly: TP53BP2
  A congenital nervous system abnormality characterized by failed or incomplete separation of the forebrain early in gestation; it is accompanied by a spectrum of characteristic craniofacial anomalies. (Human Disease Ontology, DOID_4621)
Metatarsal Synostosis: FBLN1, FGF9, HOXD13, SALL1
Extraversion (Psychology): MTMR9, PCDH15, WSCD2
Neutrophilia: MVK, OTULIN, POMP, PTAFR, RAC2, SLC35C1
Metaphyseal Striations: MTAP, TONSL
Hyposerinemia: PHGDH, PSAT1, PSPH
  Reduced concentration of serine in the blood. (Human Phenotype Ontology, HP_0012279)
Pseudoexfoliation: LOXL1
Breath-Holding Spell: ACTL6B, KCNQ1, RARB
Impaired Gluconeogenesis: PCK1, PCK2, SLC22A5
  An impairment of gluconeogenesis. (Human Phenotype Ontology, HP_0005959)
Halberd-Shaped Pelvis: TRPV4
Hysteria: ABO, IMPACT
Calvarial Osteosclerosis: ANKH, FAM111A, TBCE
  An increase in bone density affecting the calvaria (roof of the skull). (Human Phenotype Ontology, HP_0005450)
Vitreous Floaters: ARL3, COL2A1, HLA-A, TTR
Aprosodia: GRIN2A, MFSD2A, TTPA
Autoresuscitation: FEV, PTGES, SLC6A4
Acetabular Spurs: COL2A1, DYNC2H1, EVC, EVC2, DYNC2I1
  The presence of osteophytes (bone spurs), i.e., of bony projections originating from the acetabulum. (Human Phenotype Ontology, HP_0010454)
Trichomegaly: FGF5
Hemiparaesthesia: NOTCH3
Nephroblastomatosis: BMPER, DIS3L2
  Presence of persistent islands of renal blastema in the postnatal kidney. Nephroblastomatosis represents a complex abnormality of nephrogenesis and has been defined as the persistence of metanephricblastema into infancy and childhood. (Human Phenotype Ontology, HP_0008643)
Craniosynostosis: SMAD6
  A synostosis that results_in premature fusion located_in skull. (Human Disease Ontology, DOID_2340)
Lid Lag: CLCN1, MBD5, RBM19
Papulopustular Rash: EGF, EGFR

Collection: DisGeNET Gene-Phenotype Associations
